negative regulation of microglial cell activation (GO:1903979)
Mus musculus, miEAA, GO Annotations indirect mature

microRNAs (25):
- mmu-miR-696
- mmu-miR-27a-3p
- mmu-miR-149-5p
- mmu-miR-9-5p
- mmu-miR-345-3p
- mmu-miR-301b-3p
- mmu-miR-17-5p
- mmu-miR-758-3p
- mmu-miR-1971
- mmu-let-7b-5p
- mmu-miR-27b-3p
- mmu-miR-3110-5p
- mmu-miR-541-5p
- mmu-miR-1981-5p
- mmu-miR-146a-5p
- mmu-miR-5125
- mmu-miR-223-3p
- mmu-miR-7b-5p
- mmu-miR-15a-5p
- mmu-miR-29a-3p
- mmu-miR-1941-5p
- mmu-miR-3092-3p
- mmu-miR-3090-3p
- mmu-miR-324-3p
- mmu-miR-19b-3p
